Organism: Gallus gallus
Source: Gene Ontology annotations
Aspect: biological process
Evidence codes: IEA electronic annotation

Genes annotated directly: involved in, IEA (5):
ABCA3, ABCB1, PITPNM2, PRELID1, TRIAP1

Further genes annotated to more specific terms (3):
- APOA1 (apolipoprotein AI)
- CDC50A (cell division cycle 50 P4-ATPase accessory subunit A)
- FASLG (Fas ligand (TNF superfamily, member 6))

GO term: positive regulation of phospholipid transport
Any process that activates or increases the frequency, rate or extent of phospholipid transport.
Identifier: GO:2001140
Parent terms: is a positive regulation of lipid transport; is a regulation of phospholipid transport
Regulates: positively regulates phospholipid transport
Child terms with annotated genes: positive regulation of phospholipid translocation (3); positive regulation of phospholipid efflux (2)
